# chronic obstructive pulmonary disease

Organism: Rattus norvegicus
Source: Alliance of Genome Resources disease annotations
Evidence codes: IAGP association of genotype and phenotype; IDA direct assay; IEA electronic annotation; IEP expression pattern; IMP mutant phenotype

An obstructive lung disease that is a chronic and progressive disorder of small airways in the lungs and that is characterized by irreversible airflow obstruction, typically identified by reductions in quantitative spirometric indices, induced forced expiratory volume at 1 second (FEV1) and the ratio of FEV1 to forced vital capacity (less than 0.7 is diagnostic of COPD). Lung volume is increased and pulmonary hypertension may occur. The pathologic changes result in the disruption of the airflow in the bronchial airways. Signs and symptoms include shortness of breath, wheezing, productive cough and chest tightness. COPD is a consequence (an end result) of chronic bronchitis, emphysema or both.

Associated genes (223):
- Abcc1: marker via orthology, IEA based on ABCC1 (Hsa)
- Ace: implicated via orthology, IEA based on ACE (Hsa)
- Adam33: implicated via orthology, IEA based on ADAM33 (Hsa)
- Adam9 (ADAM metallopeptidase domain 9): marker via orthology, IEA based on ADAM9 (Hsa)
- Adcy2: implicated via orthology, IEA based on ADCY2 (Hsa)
- Adipoq: marker via orthology, IEA based on ADIPOQ (Hsa)
- Adrb1: implicated via orthology, IEA based on ADRB1 (Hsa)
- Adrb2: implicated via orthology, IEA based on ADRB2 (Hsa) | marker via orthology, IEA based on ADRB2 (Hsa)
- Ager: marker via orthology, IEA based on AGER (Hsa)
- Ang: marker via orthology, IEA based on ANG (Hsa)
- Ang2: marker via orthology, IEA based on ANG (Hsa)
- Bambi: marker via orthology, IEA based on BAMBI (Hsa)
- Bcl2l1: marker via orthology, IEA based on BCL2L1 (Hsa)
- Bdkrb2: implicated via orthology, IEA based on BDKRB2 (Hsa)
- Bnip3: marker, IEP PMID:25888379
- C3: marker via orthology, IEA based on C3 (Hsa)
- C5 (complement C5): marker via orthology, IEA based on C5 (Hsa)
- C5ar1: marker via orthology, IEA based on C5AR1 (Hsa)
- Casp12: marker, IEP PMID:24694971
- Casp3: marker, IEP PMID:28496315
- Casp8: marker, IEP PMID:28496315
- Cat: marker via orthology, IEA based on CAT (Hsa)
- Ccl1: implicated via orthology, IEA based on CCL1 (Hsa)
- Ccl11: marker via orthology, IEA based on CCL11 (Hsa)
- Ccl12: marker via orthology, IEA based on CCL2 (Hsa), CCL7 (Hsa), CCL8 (Hsa)
- Ccl17: marker via orthology, IEA based on CCL17 (Hsa)
- Ccl2: marker via orthology, IEA based on CCL2 (Hsa)
- Ccl22: marker via orthology, IEA based on CCL22 (Hsa)
- Ccl4: marker via orthology, IEA based on CCL4 (Hsa)
- Ccl5 (C-C motif chemokine ligand 5): marker via orthology, IEA based on CCL5 (Hsa)
- Ccl7: marker via orthology, IEA based on CCL7 (Hsa)
- Ccn2: marker, IEP PMID:19659652
- Ccr3 (C-C motif chemokine receptor 3): marker via orthology, IEA based on CCR3 (Hsa)
- Ccr5: marker via orthology, IEA based on CCR5 (Hsa)
- Cd14: marker via orthology, IEA based on CD14 (Hsa)
- Cd28: marker via orthology, IEA based on CD28 (Hsa)
- Cd40: marker via orthology, IEA based on CD40 (Hsa)
- Cd80 (Cd80 molecule): marker via orthology, IEA based on CD80 (Hsa)
- Cd86: marker via orthology, IEA based on CD86 (Hsa) | implicated via orthology, IEA based on CD86 (Hsa)
- Cftr: implicated via orthology, IEA based on CFTR (Hsa)
- Chi3l1: marker via orthology, IEA based on CHI3L1 (Hsa)
- Chit1: marker via orthology, IEA based on CHIT1 (Hsa)
- Chrm3: implicated via orthology, IEA based on CHRM3 (Hsa)
- Chrna3: implicated via orthology, IEA based on CHRNA3 (Hsa)
- Chrna5: implicated via orthology, IEA based on CHRNA5 (Hsa)
- Chrna7: implicated via orthology, IEA based on CHRNA7 (Hsa)
- Clca1: marker via orthology, IEA based on CLCA1 (Hsa) | implicated via orthology, IEA based on CLCA1 (Hsa)
- Cma1: marker via orthology, IEA based on CMA1 (Hsa)
- Col1a1: marker via orthology, IEA based on COL1A1 (Hsa)
- Crhr1: implicated via orthology, IEA based on CRHR1 (Hsa)
- Crp: marker via orthology, IEA based on CRP (Hsa)
- Csf2: marker via orthology, IEA based on CSF2 (Hsa)
- Csmd1: implicated via orthology, IEA based on CSMD1 (Hsa)
- Cst3: marker via orthology, IEA based on CST3 (Hsa)
- Ctla4: implicated via orthology, IEA based on CTLA4 (Hsa) | marker via orthology, IEA based on CTLA4 (Hsa)
- Ctss: implicated via orthology, IEA based on CTSS (Hsa) | marker via orthology, IEA based on CTSS (Hsa)
- Cxcl1: marker via orthology, IEA based on CXCL1 (Hsa)
- Cxcl10: marker via orthology, IEA based on CXCL10 (Hsa)
- Cxcl11: marker via orthology, IEA based on CXCL11 (Hsa)
- Cxcl3: marker via orthology, IEA based on CXCL1 (Hsa)
- Cxcl6: marker via orthology, IEA based on CXCL5 (Hsa)
- Cxcl9: marker via orthology, IEA based on CXCL9 (Hsa)
- Cxcr2: marker via orthology, IEA based on CXCR2 (Hsa)
- Cxcr3: marker via orthology, IEA based on CXCR3 (Hsa)
- Cyba: implicated via orthology, IEA based on CYBA (Hsa)
- Cyp1a1: implicated via orthology, IEA based on CYP1A1 (Hsa)
- Cyp1a2 (cytochrome P450, family 1, subfamily a, polypeptide 2): implicated via orthology, IEA based on CYP1A2 (Hsa)
- Cyp27b1: implicated via orthology, IEA based on CYP27B1 (Hsa)
- Cyp2e1: implicated via orthology, IEA based on CYP2E1 (Hsa)
- Cyp2r1: implicated via orthology, IEA based on CYP2R1 (Hsa)
- Ddit3 (DNA-damage inducible transcript 3): marker, IEP PMID:24694971
- Defb1: implicated via orthology, IEA based on DEFB1 (Hsa)
- Edn1: implicated via orthology, IEA based on EDN1 (Hsa)
- Egfr: marker via orthology, IEA based on EGFR (Hsa) | marker, IEP PMID:22732689
- Egr1: marker via orthology, IEA based on EGR1 (Hsa)
- Eln: implicated via orthology, IEA based on ELN (Hsa)
- Ephx1: implicated via orthology, IEA based on EPHX1 (Hsa)
- Erbb3 (erb-b2 receptor tyrosine kinase 3): marker, IEP PMID:17908459
- F2: marker via orthology, IEA based on F2 (Hsa)
- F2rl1: implicated via orthology, IEA based on F2RL1 (Hsa)
- Faim2: marker, IEP PMID:29208459
- Fam13a: implicated via orthology, IEA based on FAM13A (Hsa)
- Fas: marker, IEP PMID:29208459
- Faslg: marker, IEP PMID:29208459
- Fkbp5: implicated via orthology, IEA based on FKBP5 (Hsa)
- Flt1: marker via orthology, IEA based on FLT1 (Hsa)
- Fto (FTO, alpha-ketoglutarate dependent dioxygenase): implicated via orthology, IEA based on FTO (Hsa)
- Gc: implicated via orthology, IEA based on GC (Hsa)
- Glcci1: implicated via orthology, IEA based on GLCCI1 (Hsa)
- Grik5: implicated via orthology, IEA based on GRIK5 (Hsa)
- Grin2b: implicated via orthology, IEA based on GRIN2B (Hsa)
- Gsr: implicated via orthology, IEA based on GSR (Hsa)
- Gstcd: implicated via orthology, IEA based on GSTCD (Hsa)
- Gstm1: marker via orthology, IEA based on GSTM1 (Hsa) | implicated via orthology, IEA based on GSTM1 (Hsa)
- Gstm2: marker via orthology, IEA based on GSTM1 (Hsa) | implicated via orthology, IEA based on GSTM1 (Hsa)
- Gstp1: implicated via orthology, IEA based on GSTP1 (Hsa)
- Gstt1: implicated via orthology, IEA based on GSTT1 (Hsa)
- Gzma: marker via orthology, IEA based on GZMA (Hsa)
- Gzmb: marker via orthology, IEA based on GZMB (Hsa)
- Gzmb-ps2: marker via orthology, IEA based on GZMB (Hsa)
- Gzmbl3: marker via orthology, IEA based on GZMB (Hsa)
- Gzmc: marker via orthology, IEA based on GZMB (Hsa)
- Gzmc-ps2: marker via orthology, IEA based on GZMB (Hsa)
- Gzmc-ps4 (granzyme C, pseudogene 4): marker via orthology, IEA based on GZMB (Hsa)
- Gzmfl1: marker via orthology, IEA based on GZMB (Hsa)
- Gzmn: marker via orthology, IEA based on GZMB (Hsa)
- Hbb-b1: marker via orthology, IEA based on HBB (Hsa)
- Hbb-bt (hemoglobin, beta adult t chain): marker via orthology, IEA based on HBB (Hsa)
- Hbbl1: marker via orthology, IEA based on HBB (Hsa)
- Hdac2: marker, IEP PMID:22732689; IEP PMID:24940433
- Hdac8: marker via orthology, IEA based on HDAC8 (Hsa)
- Hhip: implicated via orthology, IEA based on HHIP (Hsa)
- Hmox1: implicated via orthology, IEA based on HMOX1 (Hsa) | marker, IEP PMID:20705587
- Hp: marker via orthology, IEA based on HP (Hsa)
- Hspa1a: implicated via orthology, IEA based on HSPA1A (Hsa)
- Hspa4: marker via orthology, IEA based on HSPA4 (Hsa)
- Htr2a (5-hydroxytryptamine receptor 2A): implicated via orthology, IEA based on HTR2A (Hsa)
- Htr4: implicated via orthology, IEA based on HTR4 (Hsa), Htr4 (Mmu)
- Hykk: implicated via orthology, IEA based on HYKK (Hsa)
- Icam1: marker via orthology, IEA based on ICAM1 (Hsa) | marker, IEP PMID:19507274
- Il10: marker, IEP PMID:19507274
- Il12b: implicated via orthology, IEA based on IL12B (Hsa)
- Il12rb2: implicated via orthology, IEA based on IL12RB2 (Hsa)
- Il13: implicated via orthology, IEA based on IL13 (Hsa)
- Il13ra1: implicated via orthology, IEA based on IL13RA1 (Hsa)
- Il13ra1-ps1: implicated via orthology, IEA based on IL13RA1 (Hsa)
- Il15 (interleukin 15): marker via orthology, IEA based on IL15 (Hsa)
- Il16 (interleukin 16): marker via orthology, IEA based on IL16 (Hsa)
- Il17a: marker via orthology, IEA based on IL17A (Hsa) | marker, IEP PMID:16200865; IEP PMID:38048893
- Il17f: marker via orthology, IEA based on IL17F (Hsa) | marker, IEP PMID:38048893
- Il18: marker via orthology, IEA based on IL18 (Hsa)
- Il18bp: marker via orthology, IEA based on IL18BP (Hsa)
- Il1b: implicated via orthology, IEA based on IL1B (Hsa)
- Il1rl1: marker via orthology, IEA based on IL1RL1 (Hsa)
- Il1rn: implicated via orthology, IEA based on IL1RN (Hsa)
- Il27 (interleukin 27): implicated via orthology, IEA based on IL27 (Hsa)
- Il5: marker via orthology, IEA based on IL5 (Hsa)
- Il5ra: marker via orthology, IEA based on IL5RA (Hsa)
- Il6: marker via orthology, IEA based on IL6 (Hsa)
- Il9: marker via orthology, IEA based on IL9 (Hsa)
- Ireb2: marker via orthology, IEA based on IREB2 (Hsa) | implicated via orthology, IEA based on IREB2 (Hsa)
- Kdr: marker via orthology, IEA based on KDR (Hsa)
- Keap1: implicated via orthology, IEA based on KEAP1 (Hsa)
- Lbp: marker via orthology, IEA based on LBP (Hsa)
- Lep: marker via orthology, IEA based on LEP (Hsa) | implicated via orthology, IEA based on LEP (Hsa)
- Lepr: marker via orthology, IEA based on LEPR (Hsa) | implicated via orthology, IEA based on LEPR (Hsa)
- LOC100361261: marker via orthology, IEA based on GZMB (Hsa)
- LOC102553861: marker via orthology, IEA based on GZMB (Hsa)
- Lrp1b: implicated via orthology, IEA based on LRP1B (Hsa)
- Lrrc32: marker via orthology, IEA based on LRRC32 (Hsa)
- Map2k4: marker via orthology, IEA based on MAP2K4 (Hsa)
- Mapk8: marker via orthology, IEA based on MAPK8 (Hsa)
- Mapt: implicated via orthology, IEA based on MAPT (Hsa)
- Mbl2 (mannose binding lectin 2): marker via orthology, IEA based on MBL2 (Hsa)
- Mcam: marker via orthology, IEA based on MCAM (Hsa)
- Mir126a: marker via orthology, IEA based on MIR126 (Hsa)
- Mir210: marker via orthology, IEA based on MIR210 (Hsa)
- Mmp1: marker, IEP PMID:23173262
- Mmp9: implicated via orthology, IEA based on MMP9 (Hsa) | marker via orthology, IEA based on MMP9 (Hsa) | marker, IEP PMID:25842729
- Mpo: marker via orthology, IEA based on MPO (Hsa) | marker, IEP PMID:19491038; IEP PMID:11798689
- Muc1: marker via orthology, IEA based on MUC1 (Hsa)
- Muc5ac: marker via orthology, IEA based on MUC5AC (Hsa) | implicated, IDA PMID:22282955
- Muc5b: marker via orthology, IEA based on MUC5B (Hsa)
- Nat1: implicated via orthology, IEA based on NAT2 (Hsa)
- Nat2: implicated via orthology, IEA based on NAT2 (Hsa)
- Nat3: implicated via orthology, IEA based on NAT2 (Hsa)
- Nfe2l2: implicated via orthology, IEA based on NFE2L2 (Hsa) | marker, IEP PMID:22737924
- Nod1: marker via orthology, IEA based on NOD1 (Hsa)
- Nod2: implicated via orthology, IEA based on NOD2 (Hsa)
- Nos1: marker via orthology, IEA based on NOS1 (Hsa)
- Nos2: implicated, IDA PMID:19938219 | marker via orthology, IEA based on NOS2 (Hsa)
- Nqo1: marker, IEP PMID:28790194 | implicated via orthology, IEA based on NQO1 (Hsa)
- Nr3c1: marker via orthology, IEA based on NR3C1 (Hsa)
- Ntf3: marker via orthology, IEA based on NTF3 (Hsa)
- Ntrk1 (neurotrophic receptor tyrosine kinase 1): marker via orthology, IEA based on NTRK1 (Hsa)
- Pde4d: implicated via orthology, IEA based on PDE4D (Hsa)
- Pid1 (phosphotyrosine interaction domain containing 1): marker via orthology, IEA based on PID1 (Hsa) | implicated via orthology, IEA based on PID1 (Hsa)
- Plau (plasminogen activator, urokinase): implicated, IMP PMID:17651644 | marker via orthology, IEA based on PLAU (Hsa)
- Plaur: marker, IEP PMID:17651644
- Polr2a: implicated via orthology, IEA based on POLR2A (Hsa)
- Pon1: marker via orthology, IEA based on PON1 (Hsa)
- Ppargc1a: marker via orthology, IEA based on PPARGC1A (Hsa)
- Prnp: implicated via orthology, IEA based on PRNP (Hsa)
- Ptgdr2: marker via orthology, IEA based on PTGDR2 (Hsa)
- Ptger2: implicated via orthology, IEA based on PTGER2 (Hsa)
- Ptgs2: marker via orthology, IEA based on PTGS2 (Hsa)
- Rora: implicated via orthology, IEA based on RORA (Hsa)
- RT1-Hb-ps1: implicated via orthology, IEA based on HLA-DPB1 (Hsa)
- Rtel1 (regulator of telomere elongation helicase 1): implicated via orthology, IEA based on RTEL1 (Hsa)
- Selp: marker via orthology, IEA based on SELP (Hsa)
- Serpina1: implicated via orthology, IEA based on SERPINA1 (Hsa)
- Serpina3a (serine (or cysteine) peptidase inhibitor, clade A, member 3A): implicated via orthology, IEA based on SERPINA3 (Hsa)
- Serpina3c: implicated via orthology, IEA based on SERPINA3 (Hsa)
- Serpina3j: implicated via orthology, IEA based on SERPINA3 (Hsa)
- Serpina3l: implicated via orthology, IEA based on SERPINA3 (Hsa)
- Serpina3m: implicated via orthology, IEA based on SERPINA3 (Hsa)
- Serpina3n (serpin family A member 3N): implicated via orthology, IEA based on SERPINA3 (Hsa)
- Serpine1: marker via orthology, IEA based on SERPINE1 (Hsa) | marker, IEP PMID:17651644
- Serpine2: implicated via orthology, IEA based on SERPINE2 (Hsa)
- Sftpa1: implicated via orthology, IEA based on SFTPA1 (Hsa) | marker via orthology, IEA based on SFTPA1 (Hsa)
- Sftpb: implicated via orthology, IEA based on SFTPB (Hsa)
- Sftpc: implicated via orthology, IEA based on SFTPC (Hsa)
- Sftpd: implicated via orthology, IEA based on SFTPD (Hsa) | marker via orthology, IEA based on SFTPD (Hsa)
- Slc22a4 (solute carrier family 22 member 4): marker, IEP PMID:32707498
- Slc22a5: marker, IEP PMID:32707498
- Slc6a4: implicated via orthology, IEA based on SLC6A4 (Hsa)
- Slpi: marker, IEP PMID:18375249
- Smad4: marker, IEP PMID:18375249
- Smpd3: marker, IEP PMID:20448054
- Sod3 (superoxide dismutase 3): implicated via orthology, IEA based on SOD3 (Hsa)
- Sox5: implicated via orthology, IEA based on SOX5 (Hsa)
- Stat4: marker, IEP PMID:24321062
- Tgfb1: implicated, IMP PMID:18269849 | implicated via orthology, IEA based on TGFB1 (Hsa) | marker via orthology, IEA based on TGFB1 (Hsa)
- Timp1: marker, IEP PMID:25842729
- Tlr4: marker via orthology, IEA based on TLR4 (Hsa) | implicated via orthology, IEA based on TLR4 (Hsa)
- Tmem18: implicated via orthology, IEA based on TMEM18 (Hsa)
- Tnf: implicated via orthology, IEA based on TNF (Hsa)
- Tnfrsf1a: marker via orthology, IEA based on TNFRSF1A (Hsa)
- Tnfrsf1b: marker via orthology, IEA based on TNFRSF1B (Hsa)
- Tns1: marker via orthology, IEA based on TNS1 (Hsa)
- Trpa1: implicated via orthology, IEA based on TRPA1 (Hsa)
- Vegfa: marker, IEP PMID:20705587 | marker via orthology, IEA based on VEGFA (Hsa)
- Xrcc5: implicated via orthology, IEA based on XRCC5 (Hsa)

Shown not to apply (1):
- Ireb2 : not implicated, IAGP PMID:22027142

Further genes annotated to more specific terms (26):
Alb, Bloc1s6, Clptm1l, Csf3, Ednra, Elane, Fga, Fstl1, Fut8, Gclc, Gstm5, Ins1, Ins2, Itgb6, Jun, Kl, Mmp1b, Mmp2, Mus81, Nfkbia, Plagl2, Ptma, Ptmal3, Ptmal5, Smo,
Spink5

Identifier: DOID:3083
Synonyms: Chronic Airflow Obstruction; Chronic Airflow Obstructions; Chronic Obstructive Airway Disease; Chronic Obstructive Lung Disease; COAD; COLD
Parent terms: is a obstructive lung disease
Child terms with annotated genes: pulmonary emphysema (55)
